# Vorinostat

Organism: Homo sapiens
Source: DSigDB
Evidence: text mining of abstracts

Genes named with it (67):
- ABCA1 (ATP binding cassette subfamily A member 1): PMID 23708756, 21429295, 23856614, 23532732, 22173548
- ATP8A2 (ATPase phospholipid transporting 8A2): PMID 21148553, 20142840, 20882882, 19583815, 22726680, 20133897
- AURKB (aurora kinase B): PMID 24416160, 24367670, 22493260, 22002311, 22585696
- AURKC (aurora kinase C): PMID 23884428, 23884428, 21159612, 23204129, 23204129
- BCL2 (BCL2 apoptosis regulator): PMID 21455254, 21398407, 24636337, 23274910, 23088868, 22475365
- BCL2L1 (BCL2 like 1): PMID 23925573, 23274910, 24603818, 20924380, 23667527, 20676141
- CASP3 (caspase 3): PMID 21695163, 22261816, 22093617, 23719261, 23074197, 22669577
- CASP8 (caspase 8): PMID 22154545, 23620163, 22266862, 22322857, 24651472, 23868066
- CASP9 (caspase 9): PMID 21072520, 22406992, 24801128, 23923017, 21773733, 21724551
- CBX8 (chromobox 8): PMID 21718944, 20512578, 20680659, 23088964, 24915421
- CCNB1 (cyclin B1): PMID 23719261, 22965008, 21598070, 21159612, 24236158, 24319254
- CD4 (CD4 molecule): PMID 23073179, 23221426, 24562540, 22555163, 24722454, 23370291
- CDH2 (cadherin 2): PMID 20503408, 24615207, 19860841, 22174415, 22174415, 23024790
- CDKN2A (cyclin dependent kinase inhibitor 2A): PMID 21898820, 19860841, 21868513, 20427703, 22711276
- CDT1 (chromatin licensing and DNA replication factor 1): PMID 21637290, 23215027, 22829886, 20680659, 24915039, 23532732
- CFLAR (CASP8 and FADD like apoptosis regulator): PMID 22154545, 22322857, 23868066, 23590818, 23167276
- CHEK1 (checkpoint kinase 1): PMID 22106282, 22106282, 23088868, 23536721, 24915421
- CSH1 (chorionic somatomammotropin hormone 1): PMID 24900179, 20841929, 23909948, 22416777, 24728831, 19956891
- CX3CR1 (C-X3-C motif chemokine receptor 1): PMID 22446682, 24164245, 20825984, 24092806, 21073160, 20010553
- CYCS (cytochrome c, somatic): PMID 20825984, 22266862, 19889954, 22551975, 21072520, 24801128
- DAND5 (DAN domain BMP antagonist family member 5): PMID 22425986, 22675172, 20072153, 22419072, 23320102, 23242251
- DDR2 (discoidin domain receptor tyrosine kinase 2): PMID 24807012, 21046105, 24231389, 23940046, 24651472, 23567296
- EGF (epidermal growth factor): PMID 21389970, 23382048, 23344263, 21137017, 23992541
- EGFR (epidermal growth factor receptor): PMID 24636848, 21761561, 20531243, 20682655, 20143778, 24707474
- ELF3 (E74 like ETS transcription factor 3): PMID 22825030, 20028765, 22551975, 20856855, 22270866, 20846458
- EPHB2 (EPH receptor B2): PMID 24807012, 24297449, 20855208, 24623855, 20599223, 24395784
- ERBB2 (erb-b2 receptor tyrosine kinase 2): PMID 22326466, 20143778, 23903894, 24130769, 24903226, 21660961
- GJA1 (gap junction protein alpha 1): PMID 23596417, 23596417, 21282606, 21282606, 20164117
- H2AX (H2A.X variant histone): PMID 22458853, 22249335, 20679231, 21933400, 21840928, 22369900
- HDAC2 (histone deacetylase 2): PMID 22036991, 24164245, 21712146, 21712146, 24079912, 20863708
- HDAC4 (histone deacetylase 4): PMID 24164245, 24904967, 23925573, 23252603, 22140466, 21454220
- HDAC9 (histone deacetylase 9): PMID 22995909, 20143840, 19966789, 22140466, 21454220, 22944197
- HSPA4 (heat shock protein family A (Hsp70) member 4): PMID 20233974, 23903894, 21429295, 24903226, 22829184, 20959823
- IL10 (interleukin 10): PMID 23912176, 20056553, 24739950, 20599223, 21198545, 22922441
- IL2 (interleukin 2): PMID 20346580, 22555163, 21992606, 23641363, 21198545
- IL6 (interleukin 6): PMID 20056553, 22369900, 20561658, 22868051, 22838736, 20599223
- INS (insulin): PMID 23940046, 22419072, 24618889, 22726680, 24395784, 23885325
- IRF6 (interferon regulatory factor 6): PMID 22938904, 21878229, 22868051, 24957671, 20599223, 22789917
- KALRN (kalirin RhoGEF kinase): PMID 22729783, 23895652, 24231389, 24631446, 22086447
- MAPK3 (mitogen-activated protein kinase 3): PMID 22858545, 22858545, 23856614, 22829184, 21750224, 24236158
- MCL1 (MCL1 apoptosis regulator, BCL2 family member): PMID 20971142, 24636337, 23274910, 24416160, 22456335, 23515411
- MMP9 (matrix metallopeptidase 9): PMID 23042302, 24130769, 24429678, 24236158, 20421217
- MTOR (mechanistic target of rapamycin kinase): PMID 22894919, 24395633, 22704087, 22493260, 24922651, 20028765
- MYC (MYC proto-oncogene, bHLH transcription factor): PMID 24587009, 23221426, 22266862, 22456335, 22002311, 20558185
- NSG1 (neuronal vesicle trafficking associated 1): PMID 22642680, 22075951, 21205092, 21933400, 20142042, 24886166
- PAK3 (p21 (RAC1) activated kinase 3): PMID 20202195, 22639737, 23536727, 20456355, 21903579, 21909380
- PARP2 (poly(ADP-ribose) polymerase 2): PMID 22669577, 22369900, 23475956, 23762475, 24626405, 22223166
- PAX3 (paired box 3): PMID 24886166, 21615950, 21865079, 23686769, 20232120, 22484732
- PCNA (proliferating cell nuclear antigen): PMID 22639737, 23320102, 20846458, 23147569, 23147569, 23172669
- PGP (phosphoglycolate phosphatase): PMID 22369900, 21889949, 21502403, 23403953, 21198545, 23583193
- PPARG (peroxisome proliferator activated receptor gamma): PMID 21878227, 20371690, 21159061, 24464266, 23294230, 20421217
- PRDX2 (peroxiredoxin 2): PMID 20580868, 24646280, 21454220, 21891797, 24833845, 20233973
- SETD2 (SET domain containing 2, histone lysine methyltransferase): PMID 24297449, 20554536, 20056553, 21159061, 22043993, 22327976
- SMC3 (structural maintenance of chromosomes 3): PMID 23382048, 20647567, 23667527, 21652541, 22308110
- STAT3 (signal transducer and activator of transcription 3): PMID 23348693, 22647614, 20233974, 22838736, 24850846, 21198545
- TAOK1 (TAO kinase 1): PMID 23413016, 24371063, 20232120, 23856614, 24395784, 20701602
- TIMM8A (translocase of inner mitochondrial membrane 8A): PMID 23299388, 21895936, 24344034, 22038994, 23884428, 24058584
- TNF (tumor necrosis factor): PMID 22494660, 22797667, 21878229, 22718820, 20561658, 20561658
- TNFRSF10B (TNF receptor superfamily member 10b): PMID 23620163, 20371690, 20580868, 22551975, 20582477, 23885325
- TNFSF10 (TNF superfamily member 10): PMID 23543665, 21455254, 22551975, 21107885, 20221600, 24618889
- TP53 (tumor protein p53): PMID 21398407, 21084276, 21933400, 20665144, 21290209, 21637290
- TPM3 (tropomyosin 3): PMID 24114123, 23556431, 24586514, 23204129, 20224928
- TSC1 (TSC complex subunit 1): PMID 21762083, 20049865, 21151022, 21879444, 23847767, 21827981
- TUBE1 (tubulin epsilon 1): PMID 22384084, 20825984, 19621389, 20233974, 22326466, 22200869
- TYMS (thymidylate synthetase): PMID 20463088, 23299388, 20062993, 21045833, 20384633, 22944197
- VEGFA (vascular endothelial growth factor A): PMID 24606744, 21878227, 20554536, 23864881, 22043993, 22173548
- XIAP (X-linked inhibitor of apoptosis): PMID 23074197, 24759597, 20371690, 22551975, 20582477, 21871133
